Organism: Gallus gallus
Source: Gene Ontology annotations
Aspect: molecular function
Evidence codes: ISS sequence or structural similarity

Genes annotated directly (1):
- TMEM68 (transmembrane protein 68): enables, ISS

GO term: phospholipid:diacylglycerol acyltransferase activity
Catalysis of the reaction: a glycerophospholipid + a 1,2-diacyl-sn-glycerol = a monoacylglycerophospholipid + a triacyl-sn-glycerol.
Identifier: GO:0046027
Parent terms: is a acyltransferase activity, transferring groups other than amino-acyl groups
